# Late icm, Heart

Organism: Mus musculus
Source: singleCellBase
Tissue: Heart

Markers, PMID 31271750 (2):
Tnni3, Myl7

Papers: Context-Specific Transcription Factor Functions Regulate Epigenomic and Transcriptional Dynamics during Cardiac Reprogramming
